GO term: collagen receptor activity
Species: Gallus gallus
Database: Gene Ontology annotations
Description: Combining with a collagen and transmitting the signal from one side of the membrane to the other to initiate a change in cell activity.
Identifier: GO:0038064
Synonyms: transmembrane collagen receptor activity
Parent terms: is a transmembrane signaling receptor activity
Child terms with annotated genes: protein tyrosine kinase collagen receptor activity (3)
Aspect: molecular function
Evidence codes: IEA electronic annotation

Genes annotated directly (2):
- ITGA11 (integrin subunit alpha 11): enables, IEA
- ITGA2 (integrin subunit alpha 2): enables, IEA

Further genes annotated to more specific terms (3):
DDR1, DDR2, DDR2L
